PD138851
Homo sapiens, Probes & Drugs

Targets (5):
- CTSB (cathepsin B): biochemical pActivity 9.39
- CTSD (cathepsin D): covalent
- CTSL (cathepsin L): covalent; biochemical pActivity 6.73
- CTSS (cathepsin S): biochemical pActivity 9.89
- REP: biochemical pActivity 5.59
